Gene list: PMC2801257__F1
Species: Homo sapiens
Database: Harmonizome dataset PFOCR Pathway Figure Associations 2023
Description: Signaling through the Lymphocyte receptor induces a novel regulatory motif for MAP kinase activation (Pathway Figure Optical Character Recognition, )
Study: PMC2801257
Link: https://pfocr.wikipathways.org/figures/PMC2801257__F1.html
Set type: pathway

Genes (9):
- BCR (BCR activator of RhoGEF and GTPase)
- BLNK (B cell linker)
- BTK (Bruton tyrosine kinase)
- CD19 (CD19 molecule)
- CD22 (CD22 molecule)
- GRB2 (growth factor receptor bound protein 2)
- LYN (LYN proto-oncogene, Src family tyrosine kinase)
- PTEN (phosphatase and tensin homolog)
- SYK (spleen associated tyrosine kinase)
